# positive regulation of synaptic vesicle clustering

Organism: Drosophila melanogaster
Source: Gene Ontology annotations
Aspect: biological process
Evidence codes: IMP mutant phenotype

Any process that activates or increases the frequency, rate or extent of synaptic vesicle clustering.

Genes annotated directly (1):
- Fife (fife): involved in, IMP PMID:23197698

Identifier: GO:2000809
Parent terms: is a positive regulation of transport; is a regulation of synaptic vesicle clustering
Regulates: positively regulates synaptic vesicle clustering
